Organism: Homo sapiens
Source: Harmonizome dataset PANTHER Pathways
Set type: pathway
Association: protein-pathway associations from curated pathways
Measurement: association by literature curation

Genes (254):
PCDH20, CTBP1, WNT7B, DCHS1, WNT9A, SRCAP, GNAQ, FZD8, PPP2R5A, PRKCZ, GNB3, NLK, SMARCA4, PRKCB, PCDHA6, CDHR2, SMARCD3, PCDHA8, GNG8, CSNK1G2, PCDHGC3, FZD3, PYGO1, LEF1, GNB4,
FZD1, PLCB3, PCDHA10, GNB2, PPP2CA, HDAC8, SMARCC1, CDH20, HDAC2, CDH15, KREMEN2, PCDH19, TBL1X, PCDHB2, PCDHA13, CELSR2, WNT1, SMARCA1, SMARCD2, WNT2, PCDHA11, HELLS, CDH16, PCDHAC1, FZD9,
WNT6, PCDHA7, FZD5, GNG5, FZD6, PPP3CC, EP400, SMAD1, PCDH15, PCDHB8, PCDHGB6, GNB1, EP300, PPP2R5D, CSNK1A1, PPP3R2, PLCB2, ITPR3, PCDHB10, GNG3, ITPR1, TCF7L2, PLCB1, CDH6, CDH11,
CELSR3, PCDHAC2, WNT10A, CDH24, ARRB2, HLTF, WNT7A, GNA15, PRKCI, CDH18, PCDH18, FAT3, TLE5, PCDHGA6, CTNNB1, NFATC1, PCDHA5, BCL9, PCDHA9, FZD10, GNG2, CDHR1, PPP2R5B, SMAD4, WNT2B,
GNA14, TBL1XR1, PCDHB12, SMARCE1, SMARCA2, PCDH12, CELSR1, PCDHGA1, WNT8A, PCDHGB2, NFATC2, DVL2, WNT3A, PPP2R5E, FBXW11, PCDHB4, TBL1Y, SFRP5, CTNNAL1, GSK3B, PCDHGC4, PCDH1, TCF7L1, PCDH10, SMARCA5,
PCDHB16, LRP5, DVL3, CHD1L, CDH8, CDH5, CTBP2, TLE3, CTNNA1, SMARCC2, CDH23, WNT4, CDH2, PPP2R5C, ANKRD6, PCDHA4, GNG7, PCDH9, SMARCD1, PCDHGC5, PCDHGA2, SFRP2, TLE2, NKD2, PCDHB3,
BTRC, PCDHGA10, WNT11, PRKCA, PCDHB11, PCDH7, SFRP1, PCDH8, WNT5B, SMARCB1, CSNK2B, SMARCAL1, PLCB4, PCDHA3, NFATC3, WNT9B, TLE1, PCDHB1, PRKCQ, FZD4, WNT16, FZD2, CDH3, GNG13, PCDH11Y,
LRP6, PRKCE, PCDHGA3, CSNK2A2, PCDH11X, CDH10, KREMEN1, DACT1, CDH17, FAT2, PCDHB5, PCDHGA7, CTNNA2, PCDHA2, TLE4, PRKCG, GNG10, ITPR2, PCDHB14, PCDHGB4, CER1, INO80, SIAH1, FRZB, ARRB1,
AXIN1, PCDHGB1, PCDHB13, CDH19, CSNK1G3, CTNNA3, WNT10B, PRKCD, PCDHGB7, PCDHGA8, TLE6, CDH22, CDH12, DVL1, CDH1, GNG4, PCDHB7, NKD1, CDH7, CREBBP, CDH4, PPP3R1, PPP2CB, PYGO2, ARID1A,
GNA11, ARR3, PCDHA12, MAP3K7, PPP3CA, PPP3CB, WNT3, NFATC4, FAT1, SAG, PCDHB6, PCDHGA12, HDAC3, PCDHGA5, WNT5A, PCDHA1, PCDHGA11, CSNK1D, SFRP4, HDAC1, CDH13, WNT8B, CDH9, FZD7, CSNK1A1L,
CSNK2A1, GNG12, PRKCH, PCDHB15

Gene set: Wnt signaling pathway
The series of molecular signals initiated by binding of a Wnt protein to a frizzled family receptor on the surface of the target cell and ending with a change in cell state. (Gene Ontology, GO_0016055)
Link: http://www.pantherdb.org/pathway/pathDetail.do?clsAccession=P00057
